GO term: medium-chain fatty acid biosynthetic process
Species: Homo sapiens
Database: Gene Ontology annotations
Description: The chemical reactions and pathways resulting in the formation of a medium-chain fatty acid. A medium-chain fatty acid has an aliphatic tail containing 6 to 12 carbons.
Identifier: GO:0051792
Synonyms: medium chain fatty acid biosynthesis; medium chain fatty acid biosynthetic process; medium-chain fatty acid anabolism; medium-chain fatty acid biosynthesis; medium-chain fatty acid formation; medium-chain fatty acid synthesis
Parent terms: is a fatty acid biosynthetic process; is a medium-chain fatty acid metabolic process
Aspect: biological process
Evidence codes: IBA biological aspect of ancestor; IDA direct assay; IEA electronic annotation

Genes annotated directly (6):
- ABHD2 (abhydrolase domain containing 2, acylglycerol lipase): involved in, IBA
- ABHD3 (abhydrolase domain containing 3, phospholipase): involved in, IBA
- OXSM (3-oxoacyl-ACP synthase, mitochondrial): involved in, IDA PMID:15668256
- ABHD1 (abhydrolase domain containing 1): involved in, IBA
- ACOT7 (acyl-CoA thioesterase 7): involved in, IDA PMID:10578051
- OLAH (oleoyl-ACP hydrolase): involved in, IDA PMID:26663084; IEA
